Organism: Danio rerio
Source: Alliance of Genome Resources disease annotations
Evidence codes: IEA electronic annotation

Associated genes (1):
- iba57 (iron-sulfur cluster assembly factor IBA57): implicated via orthology, IEA based on IBA57 (Hsa)

Disease: multiple mitochondrial dysfunctions syndrome 3
A multiple mitochondrial dysfunctions syndrome that is characterized by loss of previously acquired developmental milestones in the first months or years of life, and has material basis in autosomal recessive inheritance of homozygous mutation in the iron-sulfur cluster assembly factor IBA57 gene on chromosome 1q42.
Identifier: DOID:0080135
Synonyms: IBA57 deficiency; MMDS3
Parent terms: is a autosomal recessive disease; is a multiple mitochondrial dysfunctions syndrome
